holoprosencephaly 3
Homo sapiens, GenCC gene-disease validity submissions

Identifier: MONDO:0007733

Genes (1):
- SHH (sonic hedgehog signaling molecule): definitive (autosomal dominant, Ambry Genetics); strong (autosomal dominant, Labcorp Genetics (formerly Invitae)) PMID:8837770 PMID:8896572; strong (autosomal dominant, PanelApp Australia) PMID:12503095 PMID:19057928; definitive (autosomal dominant, G2P) PMID:11471164 PMID:12567406; 1 more
